Organism: Rattus norvegicus
Source: Gene Ontology annotations
Aspect: biological process
Evidence codes: IDA direct assay; IEA electronic annotation; ISO sequence orthology

Genes annotated directly (2):
- Amigo1 (adhesion molecule with Ig like domain 1): involved in, IDA PMID:12629050
- Epha4 (Eph receptor A4): involved in, IEA; ISO

Further genes annotated to more specific terms (25):
Ephb3, Epha5, Sema5a, Celsr3, Rtn4, Crtac1, Megf8, Arhgap35, Efna5, Casp6, Cnr1, Ndn, Nrp1, Fezf2, Tnfrsf21, Ncam2, Cdk5r1, Casp3, L1cam, Ncam1, Ephb2, Ptprz1, Sema3a, Cntn2, Epha3

GO term: neuron projection fasciculation
The collection of neuronal projections into a bundle of rods, known as a fascicle.
Identifier: GO:0106030
Parent terms: is a neuron projection development
Child terms with annotated genes: axonal fasciculation (27)
